Organism: Homo sapiens
Source: miEAA, NPInter precursor

microRNAs (2):
hsa-mir-24-1 hsa-mir-451a

microRNA set: CTD-2369P2.2
